Organism: Mus musculus
Source: miEAA, miRWalk GO mature

microRNAs (11):
mmu-miR-124-3p mmu-miR-140-5p mmu-miR-146a-5p mmu-miR-149-5p mmu-miR-15a-5p mmu-miR-17-5p mmu-miR-27b-3p mmu-miR-340-5p mmu-miR-34b-5p mmu-miR-425-5p mmu-miR-9-5p

microRNA set: GO0031100 organ regeneration
